# SALL1

Organism: Homo sapiens
Source: Enrichr library Transcription Factor PPIs
Set type: proteins that physically interact with the named protein or belong to its complex

Genes (16):
- TFCP2L1 (transcription factor CP2 like 1)
- SALL4 (spalt like transcription factor 4)
- HDAC2 (histone deacetylase 2)
- ESRRB (estrogen related receptor beta)
- CTNNB1 (catenin beta 1)
- UBE2I (ubiquitin conjugating enzyme E2 I)
- SOX2 (SRY-box transcription factor 2)
- HDAC1 (histone deacetylase 1)
- NSD2 (nuclear receptor binding SET domain protein 2)
- SUMO2 (small ubiquitin like modifier 2)
- UBC (ubiquitin C)
- TERF1 (telomeric repeat binding factor 1)
- NANOG (Nanog homeobox)
- SUMO1 (small ubiquitin like modifier 1)
- NR0B1 (nuclear receptor subfamily 0 group B member 1)
- POU5F1 (POU class 5 homeobox 1)
